Organism: Homo sapiens
Source: Harmonizome dataset GO Biological Process Annotations 2025
Set type: biological process
Association: gene-biological process associations from curated gene annotations
Measurement: association by literature curation

Genes (16):
SCARB1, TERF2, NOSIP, GCH1, ESR1, S100A1, IL1B, NPRL3, NAT8, NUS1, LEP, INS, TERT, HIF1A, NOS1AP, DHFR

Gene set: regulation of nitric-oxide synthase activity
Any process that modulates the activity of the enzyme nitric-oxide synthase. (Gene Ontology, GO_0050999)
Link: http://amigo.geneontology.org/amigo/term/GO:0050999
